Organism: Homo sapiens
Source: Enrichr library Reactome 2022
Set type: genes taking part in a curated pathway
Resource: https://reactome.org/download-data

Genes (1073):
ABL1, ABL2, ABLIM1, ABLIM2, ABLIM3, ACTG1, ACTR2, ACTR3, ACVR1B, ACVR1C, ACVR2A, ACVR2B, ADAM10, ADAM11, ADAM22, ADAM23, ADGRG6, ADGRV1, ADIPOQ, ADIRF, AGAP2, AGRN, AJUBA, AKAP5, AKT1,
AKT2, AKT3, ALCAM, AMH, ANGPTL4, ANK1, ANK2, ANK3, AP2A1, AP2A2, AP2B1, AP2M1, AP2S1, APH1A, APH1B, ARHGAP35, ARHGAP39, ARHGEF11, ARHGEF12, ARHGEF28, ARHGEF7, ARPC1A, ARPC1B, ARPC2, ARPC3,
ARPC4-TTLL3, ARPC5, ARTN, ASH2L, BMP4, BNIP2, BOC, BUB1B-PAK6, CACNA1C, CACNA1D, CACNA1G, CACNA1H, CACNA1S, CACNB1, CACNB2, CACNB3, CACNB4, CACNG2, CACNG3, CACNG4, CACNG8, CAP1, CAPN1, CAPNS1, CARM1,
CASC3, CASP14, CBFB, CCNC, CCND3, CD24, CD36, CD72, CDC42, CDH15, CDH2, CDH4, CDK19, CDK2, CDK4, CDK5, CDK5R1, CDK8, CDKN1A, CDON, CDSN, CDX2, CEBPA, CEBPB, CEBPD,
CEBPE, CELA2A, CERS1, CFC1, CHD9, CHL1, CLASP1, CLASP2, CLSTN1, CLTA, CLTB, CLTC, CLTCL1, CNOT6, CNOT9, CNTN1, CNTN2, CNTN6, CNTNAP1, COL4A1, COL4A2, COL4A3, COL4A4, COL4A5, COL6A1,
COL6A2, COL6A3, COL6A5, COL6A6, COL9A1, COL9A2, COL9A3, CREB1, CREBBP, CRIPTO, CRIPTO3, CRMP1, CSF3R, CSNK2A2, CSNK2B, CSTA, CTCF, CTNNA1, CTNNA2, CTNNB1, CUL2, CXCL12, CXCR4, CYP51A1, DAG1,
DAND5, DCC, DCX, DEK, DHH, DKK1, DLG1, DMRT1, DNAAF3, DNM1, DNM2, DNM3, DOCK1, DOK1, DOK2, DOK4, DOK5, DOK6, DPPA4, DPYSL2, DPYSL3, DPYSL4, DPYSL5, DRAP1, DRP2,
DSC3, DSCAM, DSCAML1, DSG1, DSG2, DSG3, DSG4, DSPP, E2F1, EBF1, EED, EFNA1, EFNA2, EFNA3, EFNA4, EFNA5, EFNB1, EFNB2, EFNB3, EGFR, EGR2, EIF4A3, EIF4G1, ELOB, ELOC,
ENAH, ENTHD1, EOMES, EP300, EPAS1, EPHA1, EPHA10, EPHA2, EPHA3, EPHA4, EPHA5, EPHA6, EPHA7, EPHA8, EPHB1, EPHB2, EPHB3, EPHB4, EPHB6, ERBB2, ETF1, EVL, EVPL, EZH2, EZR,
FABP4, FAM120B, FARP2, FAU, FES, FGF10, FGF13, FGF9, FGFR1, FLG, FLI1, FLRT3, FOXA2, FOXA3, FOXD3, FOXH1, FOXL2, FOXO1, FOXO3, FOXP1, FRS2, FURIN, FYN, GAB2, GAP43,
GATA2, GATA4, GATA6, GATD3, GDNF, GFI1, GFRA1, GFRA2, GFRA3, GFRA4, GIT1, GJB1, GPC1, GPRIN1, GRB10, GRB2, GRB7, GRIN2B, GSC, GSK3B, GSPT1, GSPT2, H2AB1, H2AC14, H2AC19,
H2AC20, H2AC4, H2AC6, H2AC7, H2AJ, H2AX, H2AZ1, H2AZ2, H2BC1, H2BC11, H2BC12, H2BC12L, H2BC13, H2BC14, H2BC15, H2BC17, H2BC21, H2BC26, H2BC3, H2BC4, H2BC5, H2BC9, H3-3B, H3C13, H3C7,
H4C15, HDAC2, HDAC3, HELZ2, HHEX, HIF3A, HJV, HMGCR, HNF1A, HNF1B, HNF4G, HOXA1, HOXA2, HOXA3, HOXA4, HOXB1, HOXB2, HOXB3, HOXB4, HOXC4, HOXD1, HOXD3, HOXD4, HRAS, HSP90AA1,
HSP90AB1, HSPA8, IAPP, IL6R, INS, INSM1, IRS2, ISL1, ITGA1, ITGA10, ITGA2, ITGA2B, ITGA5, ITGA9, ITGAV, ITGB1, ITGB3, ITSN1, IVL, JUN, JUP, KALRN, KAT2A, KAT2B, KAZN,
KCNQ2, KCNQ3, KDM6A, KIF4A, KIF4B, KLF4, KLF5, KLK12, KLK13, KLK14, KLK5, KLK8, KMT2A, KMT2C, KMT2D, KRT1, KRT10, KRT12, KRT13, KRT14, KRT15, KRT16, KRT17, KRT18, KRT19,
KRT2, KRT20, KRT23, KRT24, KRT25, KRT26, KRT27, KRT28, KRT3, KRT31, KRT32, KRT33A, KRT33B, KRT34, KRT35, KRT36, KRT37, KRT38, KRT39, KRT4, KRT40, KRT5, KRT6A, KRT6B, KRT6C,
KRT7, KRT71, KRT72, KRT73, KRT74, KRT75, KRT76, KRT77, KRT78, KRT79, KRT8, KRT80, KRT81, KRT82, KRT83, KRT84, KRT85, KRT86, KRT9, KRTAP1-1, KRTAP1-3, KRTAP1-4, KRTAP1-5, KRTAP10-1, KRTAP10-10,
KRTAP10-11, KRTAP10-12, KRTAP10-2, KRTAP10-3, KRTAP10-4, KRTAP10-5, KRTAP10-6, KRTAP10-7, KRTAP10-8, KRTAP11-1, KRTAP12-1, KRTAP12-2, KRTAP12-3, KRTAP12-4, KRTAP13-1, KRTAP13-2, KRTAP13-3, KRTAP13-4, KRTAP15-1, KRTAP16-1, KRTAP17-1, KRTAP19-1, KRTAP19-2, KRTAP19-3, KRTAP19-4,
KRTAP19-5, KRTAP19-6, KRTAP19-7, KRTAP19-8, KRTAP2-2, KRTAP2-3, KRTAP20-1, KRTAP20-2, KRTAP21-1, KRTAP21-2, KRTAP21-3, KRTAP22-1, KRTAP23-1, KRTAP24-1, KRTAP25-1, KRTAP26-1, KRTAP27-1, KRTAP29-1, KRTAP3-1, KRTAP3-2, KRTAP3-3, KRTAP4-1, KRTAP4-11, KRTAP4-2, KRTAP4-3,
KRTAP4-4, KRTAP4-5, KRTAP4-6, KRTAP4-8, KRTAP4-9, KRTAP5-1, KRTAP5-10, KRTAP5-11, KRTAP5-2, KRTAP5-4, KRTAP5-7, KRTAP6-1, KRTAP6-2, KRTAP6-3, KRTAP8-1, KRTAP9-1, KRTAP9-2, KRTAP9-3, KRTAP9-4, KRTAP9-6, KRTAP9-7, KRTAP9-8, KRTAP9-9, L1CAM, LAMA1,
LAMA2, LAMB1, LAMC1, LCE1A, LCE1B, LCE1C, LCE1D, LCE1E, LCE1F, LCE2A, LCE2B, LCE2C, LCE2D, LCE3A, LCE3B, LCE3C, LCE3D, LCE3E, LCE4A, LCE5A, LCE6A, LDB2, LEF1, LEFTY1, LEFTY2,
LELP1, LEP, LGI1, LGI2, LGI3, LGI4, LHX2, LHX3, LHX4, LHX9, LIMK1, LIMK2, LIN28A, LIN9, LIPJ, LIPK, LIPM, LIPN, LLGL1, LOC100996750, LORICRIN, LPL, LYN, LYPLA2, MAFA,
MAFB, MAG, MAGOH, MAGOHB, MAML1, MAML2, MAML3, MAMLD1, MAP2K1, MAP2K2, MAP2K6, MAP4K2, MAPK1, MAPK11, MAPK12, MAPK13, MAPK14, MAPK3, MAPK7, MAPK8, MBD4, MED10, MED11, MED12, MED13,
MED13L, MED14, MED15, MED16, MED17, MED18, MED19, MED20, MED21, MED22, MED23, MED24, MED25, MED26, MED27, MED28, MED29, MED30, MED31, MED4, MED6, MED7, MED8, MED9, MEF2A,
MEF2B, MEF2C, MEF2D, MEIS1, MIXL1, MMP2, MMP9, MPP3, MPZ, MRPL13, MSI1, MSN, MYB, MYC, MYF5, MYF6, MYH10, MYH11, MYH14, MYH9, MYL12A, MYL12B, MYL6, MYL9, MYO10,
MYO9B, MYOD1, MYOG, NAB1, NAB2, NANOG, NCAM1, NCAN, NCBP1, NCBP2, NCK1, NCK2, NCOA1, NCOA2, NCOA3, NCOA6, NCOR1, NCOR2, NCSTN, NELL2, NEO1, NEUROD1, NEUROG3, NFASC, NFKB1,
NGEF, NKX2-2, NKX6-1, NODAL, NOTCH1, NR2F2, NR5A1, NR5A2, NR6A1, NRAS, NRCAM, NRP1, NRP2, NRTN, NTN1, NTN3, NTN4, NUMB, ONECUT1, ONECUT3, PABPC1, PAGR1, PAK4, PAX4, PAX6,
PAXIP1, PBX1, PCGF2, PCK1, PCSK6, PDHX, PDLIM7, PERP, PFN1, PFN2, PI3, PIAS2, PIGU, PIK3CA, PIK3CB, PIK3R1, PIK3R2, PIK3R3, PIP5K1C, PITPNA, PKLR, PKN1, PKN2, PKNOX1, PKP1,
PKP2, PKP3, PKP4, PLCG1, PLIN1, PLPPR3, PLXNA1, PLXNA2, PLXNA3, PLXNA4, PLXNB1, PLXNB3, PLXNC1, PLXND1, PML, POLR2A, POLR2B, POLR2C, POLR2D, POLR2E, POLR2F, POLR2G, POLR2H, POLR2I, POLR2J,
POLR2K, POLR2L, POTEF, POU3F1, POU3F2, PPARA, PPARG, PPARGC1A, PPL, PPP3CB, PRDM14, PRKACB, PRKACG, PRKAR2A, PRKCA, PRKCQ, PRNP, PRSS8, PRX, PSEN1, PSEN2, PSENEN, PSMA1, PSMA2, PSMA3,
PSMA4, PSMA5, PSMA6, PSMA7, PSMA8, PSMB1, PSMB10, PSMB11, PSMB2, PSMB3, PSMB4, PSMB5, PSMB6, PSMB7, PSMB8, PSMB9, PSMC1, PSMC2, PSMC3, PSMC4, PSMC5, PSMC6, PSMD10, PSMD11, PSMD12,
PSMD13, PSMD14, PSMD2, PSMD3, PSMD4, PSMD5, PSMD6, PSMD7, PSMD8, PSMD9, PSME1, PSME2, PSME3, PSME4, PSMF1, PSPN, PTF1A, PTGDS, PTK2, PTPN11, PTPRA, PTPRC, PXMP2, RANBP9, RAP1GAP,
RARA, RARB, RARG, RBBP4, RBBP5, RBBP7, RBM8A, RBPJ, RBX1, RCAN1, RDX, RELA, RELN, RET, RFX6, RGMA, RGMB, RHOA, RHOB, RHOC, RNASE1, RND1, RNMT, RNPS1, ROBO1,
ROBO2, ROBO3, ROCK1, ROCK2, RPL10A, RPL10L, RPL11, RPL12, RPL13A, RPL14, RPL15, RPL18, RPL18A, RPL19, RPL21, RPL22, RPL22L1, RPL23, RPL23A, RPL26, RPL26L1, RPL27, RPL27A, RPL28, RPL29,
RPL3, RPL30, RPL31, RPL32, RPL34, RPL35, RPL35A, RPL36, RPL36A, RPL36AL, RPL37, RPL37A, RPL38, RPL39, RPL39L, RPL3L, RPL4, RPL41, RPL5, RPL6, RPL7, RPL7A, RPL8, RPL9, RPLP0,
RPLP1, RPLP2, RPS10, RPS11, RPS12, RPS13, RPS14, RPS15, RPS15A, RPS16, RPS17, RPS19, RPS2, RPS20, RPS21, RPS23, RPS24, RPS25, RPS27, RPS27A, RPS27L, RPS28, RPS29, RPS3, RPS3A,
RPS4X, RPS4Y1, RPS4Y2, RPS5, RPS6, RPS6KA1, RPS6KA2, RPS6KA3, RPS6KA4, RPS6KA5, RPS6KA6, RPS7, RPS8, RPS9, RPSA, RPTN, RRAS, RSL24D1, RUNX1, RXRA, SALL1, SALL4, SCD5, SCN10A, SCN11A,
SCN1A, SCN1B, SCN2A, SCN2B, SCN3A, SCN3B, SCN4A, SCN4B, SCN5A, SCN7A, SCN8A, SCN9A, SDC2, SDCBP, SEM1, SEMA3A, SEMA3E, SEMA4A, SEMA4D, SEMA5A, SEMA6A, SEMA6D, SEMA7A, SH3GL2, SH3KBP1,
SHANK3, SHC1, SHC3, SHTN1, SIAH1, SIAH2, SLC2A2, SLC2A4, SLIT2, SLIT3, SMAD2, SMAD3, SMAD4, SMARCA4, SMARCD3, SNW1, SOS1, SOS2, SOX10, SOX2, SOX9, SPAG9, SPI1, SPINK5, SPINK6,
SPINK9, SPRR1A, SPRR1B, SPRR2A, SPRR2B, SPRR2D, SPRR2E, SPRR2F, SPRR2G, SPRR3, SPTA1, SPTAN1, SPTB, SPTBN1, SPTBN2, SPTBN4, SPTBN5, SRC, SREBF1, SREBF2, SRGAP1, SRGAP2, SRY, ST14, ST8SIA2,
ST8SIA4, STAT3, STX1A, STX1B, SUZ12, SYNGAP1, TAL1, TBL1X, TBL1XR1, TBPL2, TBXT, TCF12, TCF7, TCF7L1, TCF7L2, TCHH, TEAD1, TFDP1, TFDP2, TGFB1, TGM1, TGM5, THRAP3, TIAM1, TLN1,
TMPRSS4, TNF, TP63, TREM2, TRIM33, TRIO, TRPC1, TRPC3, TRPC4, TRPC5, TRPC6, TRPC7, TSC22D1, TYROBP, UBA52, UBB, UBC, UNC5A, UNC5B, UNC5C, UNC5D, UPF2, UPF3A, UPF3B, USP33,
UTRN, VASP, VAV2, VAV3, VLDLR, VPS72, WASL, WDR5, WNT1, WNT10B, WNT4, WT1, WWTR1, YAP1, YES1, YY1, ZFPM2, ZIC3, ZNF335, ZNF467, ZNF638, ZSCAN10, ZSWIM8

Gene set: Developmental Biology R-HSA-1266738
